Gene list: PMC6592166-thnov09p4141s4.xlsx-LC509 Up 42 sigGenes log2TE-geneSymbol
Species: Homo sapiens
Database: Enrichr library Rummagene signatures
Study: PMC6592166
Set type: gene sets mined from supplementary tables of open-access papers
Resource: https://rummagene.com/

Labelled up (43):
- CKB (creatine kinase B)
- COL1A2 (collagen type I alpha 2 chain)
- COL6A2 (collagen type VI alpha 2 chain)
- DLK1 (delta like non-canonical Notch ligand 1)
- RAB11B (RAB11B, member RAS oncogene family)
- LMNB1 (lamin B1)
- PLXNA2 (plexin A2)
- COL4A2 (collagen type IV alpha 2 chain)
- AFP (alpha fetoprotein)
- SDF4 (stromal cell derived factor 4)
- SRCIN1 (SRC kinase signaling inhibitor 1)
- FGFR4 (fibroblast growth factor receptor 4)
- LCN2 (lipocalin 2)
- COL1A1 (collagen type I alpha 1 chain)
- CHKA (choline kinase alpha)
- ZC3H13 (zinc finger CCCH-type containing 13)
- NCAPD2 (non-SMC condensin I complex subunit D2)
- COL4A1 (collagen type IV alpha 1 chain)
- RPLP2 (ribosomal protein lateral stalk subunit P2)
- ITGAE (integrin subunit alpha E)
- GPC3 (glypican 3)
- CEP68 (centrosomal protein 68)
- IDUA (alpha-L-iduronidase)
- NFE2L1 (NFE2 like bZIP transcription factor 1)
- BCAM (basal cell adhesion molecule (Lutheran blood group))
- NUP210 (nucleoporin 210)
- AGRN (agrin)
- PCSK9 (proprotein convertase subtilisin/kexin type 9)
- EBNA1BP2 (EBNA1 binding protein 2)
- HBD (hemoglobin subunit delta)
- PCCB (propionyl-CoA carboxylase subunit beta)
- HBB (hemoglobin subunit beta)
- IGFBP7 (insulin like growth factor binding protein 7)
- COL6A1 (collagen type VI alpha 1 chain)
- AMN (amnion associated transmembrane protein)
- HTATSF1 (HIV-1 Tat specific factor 1)
- COL6A3 (collagen type VI alpha 3 chain)
- SLC38A10 (solute carrier family 38 member 10)
- GSN (gelsolin)
- ELN (elastin)
- CNTFR (ciliary neurotrophic factor receptor)
- SPON2 (spondin 2)
- COL3A1 (collagen type III alpha 1 chain)
